FST
Homo sapiens, Harmonizome dataset Pathway Commons Protein-Protein Interactions

follistatin. Follistatin is a single-chain gonadal protein that specifically inhibits follicle-stimulating hormone release. The single FST gene encodes two isoforms, FST317 and FST344 containing 317 and 344 amino acids respectively, resulting from alternative splicing of the precursor mRNA. In a study in which 37 candidate genes were tested for linkage and association with polycystic ovary syndrome (PCOS) or hyperandrogenemia in 150 families, evidence was found for linkage between PCOS and follistatin. [provided by RefSeq, Jul 2008] (NCBI Entrez Gene Database, 10468)

Link: http://www.ncbi.nlm.nih.gov/gene/10468
Set type: interacting protein
Association: protein-protein associations from low-throughput or high-throughput protein-protein interaction data
Measurement: association by data aggregation

Genes (16):
- ADAM12 (ADAM metallopeptidase domain 12)
- ADAM8 (ADAM metallopeptidase domain 8)
- ANG (angiogenin)
- BMP5 (bone morphogenetic protein 5)
- BMPR1A (bone morphogenetic protein receptor type 1A)
- BMPR2 (bone morphogenetic protein receptor type 2)
- C8orf33 (chromosome 8 open reading frame 33)
- DIP2A (DIP2 acetate--CoA ligase A)
- FN1 (fibronectin 1)
- FSTL1 (follistatin like 1)
- INHA (inhibin subunit alpha)
- INHBA (inhibin subunit beta A)
- INHBE (inhibin subunit beta E)
- MEST (mesoderm specific transcript)
- TK1 (thymidine kinase 1)
- TXN (thioredoxin)
